# glucosidase complex

Organism: Escherichia coli K-12
Source: Gene Ontology annotations
Aspect: cellular component
Evidence codes: IPI physical interaction

A protein complex which is capable of glucosidase activity.

Genes annotated directly (1):
- ygjK (glycoside hydrolase): part of, IPI PMID:18586271

Identifier: GO:1902687
Parent terms: is a catalytic complex
